Organism: Danio rerio
Source: Alliance of Genome Resources curated wild-type expression (part 3 of 4)
Aspect: zebrafish anatomy

Genes expressed here, continued:
- nansa: (Segmentation:26+ somites, RNA in situ); (Segmentation:20-25 somites, RNA in situ); 1 more
- cdk10 (cyclin dependent kinase 10): (Hatching:Long-pec, RNA in situ) PMID:23902762
- fbxo5: (Segmentation:20-25 somites, RNA in situ); (Pharyngula:High-pec, RNA in situ); 5 more
- zp2.6: (Pharyngula:High-pec, RNA in situ); (Pharyngula:Prim-15, RNA in situ); 5 more
- tmem230b: (Pharyngula:Prim-5, RNA in situ) PMID:28542953
- appb: (Adult, RNA in situ) PMID:27234028
- ndufa7: (Pharyngula:High-pec, RNA in situ); (Pharyngula:Prim-15, RNA in situ); 5 more
- pcdh1a: (Larval:Day 4, RNA in situ) PMID:22001682; (Larval:Protruding-mouth, RNA in situ) PMID:22001682
- stmn1a: (Pharyngula:High-pec, RNA in situ); (Hatching:Long-pec, RNA in situ); 2 more
- aacs: (Segmentation:26+ somites, RNA in situ); (Segmentation:20-25 somites, RNA in situ); 1 more
- gabrb2a: (Adult, RT-PCR) PMID:27453477
- slx4ip: (Pharyngula:Prim-15, RNA in situ); (Pharyngula:High-pec, RNA in situ); 2 more
- nup88: (Pharyngula:Prim-5, RNA in situ); (Pharyngula:Prim-25, RNA in situ)
- ifrd2: (Pharyngula:Prim-25, RNA in situ); (Segmentation:20-25 somites, RNA in situ); 3 more
- tomm70: (Segmentation:26+ somites, RNA in situ); (Pharyngula:Prim-15, RNA in situ); 3 more
- arhgap29b: (Pharyngula:Prim-15, RNA in situ); (Pharyngula:Prim-25, RNA in situ); 2 more
- khdrbs1a (KH RNA binding domain containing, signal transduction associated 1a): (Larval:Day 5, RNA in situ); (Hatching:Long-pec, RNA in situ); 2 more
- adam19b: (Hatching:Long-pec, RNA in situ) PMID:30894803
- si:dkey-237h12.3: (Pharyngula:Prim-5, RNA in situ); (Hatching:Long-pec, RNA in situ); 5 more
- wdr46: (Hatching:Long-pec, RNA in situ); (Pharyngula:High-pec, RNA in situ); 5 more
- mir34a: (Adult, RNA in situ) PMID:17711588
- vsx2: (Pharyngula:High-pec, RNA in situ); (Hatching:Long-pec, RNA in situ)
- crb1 (crumbs cell polarity complex component 1): (Larval:Protruding-mouth, RNA in situ) PMID:16713951; (Hatching:Long-pec, RNA in situ) PMID:16713951
- or30bv1: (Larval:Days 7-13, RNA in situ) PMID:36944644; (Adult, RNA in situ) PMID:36944644
- cdkn1ca: (Pharyngula:Prim-15, RNA in situ); (Pharyngula:Prim-25, RNA in situ)
- chaf1b: (Hatching:Long-pec, RNA in situ) PMID:18156805; (Pharyngula:Prim-5, RNA in situ) PMID:18156805
- rpia: (Pharyngula:Prim-25, RNA in situ); (Hatching:Long-pec, RNA in situ); 2 more
- im:7139949: (Larval:Day 5, RNA in situ)
- eif3ja: (Hatching:Long-pec, RNA in situ); (Pharyngula:Prim-5, RNA in situ); 5 more
- dmxl2: (Pharyngula:High-pec, RNA in situ); (Hatching:Long-pec, RNA in situ)
- ktn1: (Pharyngula:Prim-5, RNA in situ); (Pharyngula:Prim-15, RNA in situ); 3 more
- polr1d (RNA polymerase I and III subunit D): (Hatching:Long-pec, RNA in situ) PMID:27448281
- gabrb4: (Adult, RT-PCR) PMID:27453477
- foxb1b: (Pharyngula:Prim-25, RNA in situ) PMID:38850245; (Hatching:Long-pec, RNA in situ); 1 more
- wu:fc57f07: (Pharyngula:Prim-25, RNA in situ); (Pharyngula:Prim-5, RNA in situ); 1 more
- bop1: (Pharyngula:Prim-5, RNA in situ)
- brca2: (Larval:Protruding-mouth, RNA in situ) PMID:19101574
- mcm4: (Pharyngula:Prim-15, RNA in situ); (Pharyngula:Prim-25, RNA in situ); 2 more
- ppp3ca: (Larval:Protruding-mouth, RNA in situ) PMID:20652955
- or93a7: (Larval:Days 7-13, RNA in situ) PMID:36944644
- mcama: (Hatching:Long-pec, RNA in situ); (Pharyngula:High-pec, RNA in situ)
- igf2r: (Pharyngula:Prim-25, RNA in situ) PMID:16411117; (Larval:Protruding-mouth, RNA in situ) PMID:16411117; 2 more
- sdha: (Pharyngula:Prim-25, RNA in situ); (Hatching:Long-pec, RNA in situ); 5 more
- pcdh9: (Hatching:Long-pec, RNA in situ) PMID:19616130; (Larval:Day 4, RNA in situ) PMID:22001682; 4 more
- mpc2b: (Pharyngula:Prim-15, RNA in situ); (Segmentation:26+ somites, RNA in situ); 5 more
- pou4f1: (Hatching:Pec-fin, RNA in situ) PMID:17507550; (Hatching:Long-pec, RNA in situ) PMID:27387288; 2 more
- rem2: (Hatching:Long-pec, RNA in situ) PMID:20729629; (Pharyngula:Prim-5, RNA in situ) PMID:20729629; 2 more
- ptprna: (Pharyngula:Prim-5, RNA in situ) PMID:11206415
- unc5b: (Pharyngula:High-pec, RNA in situ); (Hatching:Long-pec, RNA in situ)
- pdcd11: (Segmentation:26+ somites, RNA in situ); (Pharyngula:High-pec, RNA in situ); 5 more
- stxbp1b: (Larval:Days 7-13, RNA in situ) PMID:26963117
- tdh: (Pharyngula:High-pec, RNA in situ); (Hatching:Long-pec, RNA in situ)
- sox11a: (Pharyngula:High-pec, RNA in situ); (Hatching:Long-pec, RNA in situ); 1 more
- emx2: (Pharyngula:Prim-15, RNA in situ); (Pharyngula:High-pec, RNA in situ); 6 more
- ephb3b: (Hatching:Long-pec, RNA in situ); (Pharyngula:High-pec, RNA in situ)
- sst6.1: (Adult, RT-PCR) PMID:20472043
- marchf5: (Pharyngula:Prim-5, RNA in situ) PMID:31910335
- adcyap1r1a: (Adult, RT-PCR) PMID:31031705
- ids: (Hatching:Long-pec, RNA in situ) PMID:19761845
- romo1: (Pharyngula:High-pec, RNA in situ); (Segmentation:26+ somites, RNA in situ); 5 more
- ndst3: (Hatching:Long-pec, RNA in situ) PMID:36503154; (Pharyngula:Prim-5, RNA in situ) PMID:25767878
- dhcr7: (Segmentation:20-25 somites, RNA in situ); (Segmentation:26+ somites, RNA in situ); 5 more
- fmnl1a: (Hatching:Long-pec, RNA in situ) PMID:23072729
- parp2: (Pharyngula:Prim-15, RNA in situ); (Pharyngula:Prim-25, RNA in situ); 2 more
- neurog1: (Pharyngula:Prim-5, RNA in situ); (Segmentation:20-25 somites, RNA in situ); 9 more
- adob: (Pharyngula:High-pec, RNA in situ); (Hatching:Long-pec, RNA in situ)
- kcnd3: (Hatching:Long-pec, RNA in situ); (Pharyngula:High-pec, RNA in situ)
- prps1b: (Pharyngula:Prim-25, RNA in situ) PMID:27425195
- scrt2: (Larval:Protruding-mouth, RNA in situ) PMID:21448584
- fbl (fibrillarin rRNA 2'-O-methyltransferase): (Hatching:Long-pec, immunohistochemistry) PMID:29477341; (Segmentation:26+ somites, RNA in situ); 9 more
- lrrtm4l1: (Adult, RNA in situ) PMID:40183503
- ltv1 (LTV1 ribosome biogenesis factor): (Pharyngula:Prim-25, RNA in situ); (Pharyngula:High-pec, RNA in situ); 2 more
- prkcba: (Larval:Protruding-mouth, RNA in situ) PMID:29341136; (Larval:Day 5, RNA in situ) PMID:29341136
- wu:fj84e08: (Pharyngula:High-pec, RNA in situ); (Hatching:Long-pec, RNA in situ); 2 more
- plxna3: (Hatching:Pec-fin, RNA in situ) PMID:29107805; (Hatching:Long-pec, RNA in situ) PMID:29107805
- mcmbp (minichromosome maintenance complex binding protein): (Pharyngula:Prim-15, RNA in situ); (Hatching:Long-pec, RNA in situ); 5 more
- ptch1: (Hatching:Long-pec, RNA in situ) PMID:19540935
- selenon: (Pharyngula:Prim-15, RNA in situ); (Pharyngula:High-pec, RNA in situ); 2 more
- sec31a: (Pharyngula:Prim-5, RNA in situ); (Segmentation:20-25 somites, RNA in situ); 1 more
- mtr: (Pharyngula:Prim-5, RNA in situ); (Segmentation:26+ somites, RNA in situ); 5 more
- srsf5a (serine and arginine rich splicing factor 5a): (Hatching:Long-pec, RNA in situ) PMID:28934490; (Larval:Protruding-mouth, RNA in situ) PMID:28934490
- rps17 (ribosomal protein S17): (Pharyngula:High-pec, RNA in situ); (Segmentation:26+ somites, RNA in situ); 5 more
- wu:fb17b11 (wu:fb17b11): (Hatching:Long-pec, RNA in situ); (Pharyngula:Prim-25, RNA in situ); 1 more
- aldh1a2: (Hatching:Long-pec, RNA in situ) PMID:12050134
- map3k4: (Pharyngula:High-pec, RNA in situ); (Hatching:Long-pec, RNA in situ)
- nlgn4xa (neuroligin 4 X-linked a): (Hatching:Long-pec, RNA in situ) PMID:20063411
- akt1: (Hatching:Long-pec, RNA in situ) PMID:23342113
- capn5b (calpain 5b): (Pharyngula:Prim-5, RNA in situ) PMID:30029251
- reln: (Larval:Protruding-mouth, RNA in situ) PMID:22364494
- ndufb11: (Pharyngula:Prim-15, RNA in situ); (Pharyngula:Prim-25, RNA in situ); 3 more
- mlnr (motilin receptor): (Adult, RT-PCR) PMID:23500008
- syt4: (Hatching:Long-pec, RNA in situ); (Pharyngula:High-pec, RNA in situ)
- zgc:101858: (Hatching:Long-pec, RNA in situ); (Segmentation:26+ somites, RNA in situ); 3 more
- mrpl12 (mitochondrial ribosomal protein L12): (Pharyngula:Prim-5, RNA in situ); (Segmentation:26+ somites, RNA in situ); 1 more
- gpm6aa: (Larval:Days 21-29, RNA in situ) PMID:16289898
- prkcg: (Larval:Day 5, RNA in situ) PMID:29341136; (Larval:Protruding-mouth, RNA in situ) PMID:29341136
- exosc6 (exosome component 6): (Pharyngula:Prim-5, RNA in situ)
- mmp2: (Larval:Protruding-mouth, immunohistochemistry) PMID:23326364
- nlgn2b: (Hatching:Long-pec, RNA in situ) PMID:20063411; (Adult, RNA in situ) PMID:20063411
- polr3gla: (Segmentation:20-25 somites, RNA in situ); (Pharyngula:Prim-15, RNA in situ); 3 more
- ccna2: (Segmentation:26+ somites, RNA in situ); (Hatching:Long-pec, RNA in situ) PMID:26225764; 6 more
- gria2b: (Larval:Protruding-mouth, RNA in situ) PMID:18224707
- cfdp1 (chromatin remodeling protein CFDP1): (Hatching:Long-pec, immunohistochemistry) PMID:29107067; (Larval:Day 4, RNA in situ) PMID:29107067; 5 more
- dusp1: (Hatching:Long-pec, RNA in situ); (Pharyngula:Prim-5, RNA in situ); 5 more
- sardh (sarcosine dehydrogenase): (Pharyngula:High-pec, RNA in situ); (Pharyngula:Prim-15, RNA in situ); 5 more
- mir92b: (Larval:Day 5, RNA in situ) PMID:17711588
- prdx5: (Segmentation:20-25 somites, RNA in situ); (Pharyngula:Prim-5, RNA in situ); 5 more
- alpl: (Segmentation:20-25 somites, RNA in situ); (Hatching:Long-pec, RNA in situ) PMID:32770041; 3 more
- slc6a1b: (Pharyngula:High-pec, RNA in situ); (Hatching:Long-pec, RNA in situ); 1 more
- foxn4: (Pharyngula:Prim-15, RNA in situ) PMID:15464224; (Larval:Days 7-13, RNA in situ) PMID:15464224
- sox9b (SRY-box transcription factor 9b): (Hatching:Long-pec, RNA in situ) PMID:15689370; (Larval:Protruding-mouth, RNA in situ) PMID:22761277
- ncapg: (Hatching:Long-pec, RNA in situ); (Pharyngula:Prim-15, RNA in situ); 2 more
- si:dkey-42i9.4: (Larval:Day 5, RNA in situ)
- crk: (Hatching:Long-pec, RNA in situ) PMID:34268820; (Hatching:Pec-fin, RNA in situ) PMID:34268820; 1 more
- lhfpl4a: (Hatching:Long-pec, RNA in situ) PMID:21742057; (Larval:Protruding-mouth, RNA in situ) PMID:21742057
- ptprk (protein tyrosine phosphatase receptor type K): (Hatching:Long-pec, RNA in situ); (Pharyngula:High-pec, RNA in situ)
- sema4c: (Hatching:Pec-fin, immunohistochemistry) PMID:25490391
- dyrk1aa: (Hatching:Long-pec, RNA in situ) PMID:31043432; (Larval:Protruding-mouth, RNA in situ) PMID:31043432
- htr1ab: (Hatching:Long-pec, RNA in situ) PMID:27703173; (Pharyngula:Prim-25, RNA in situ) PMID:27703173
- tnr: (Larval:Protruding-mouth, immunohistochemistry) PMID:12867507; (Larval:Protruding-mouth, RNA in situ) PMID:12867507; 1 more
- dkc1 (dyskerin pseudouridine synthase 1): (Hatching:Long-pec, RNA in situ) PMID:32554502
- sucla2: (Pharyngula:Prim-25, RNA in situ); (Pharyngula:Prim-15, RNA in situ)
- zic2a: (Segmentation:20-25 somites, RNA in situ); (Hatching:Long-pec, RNA in situ); 7 more
- tal1: (Larval:Day 4, RNA in situ) PMID:17559829
- prps1a: (Pharyngula:Prim-15, RNA in situ); (Segmentation:26+ somites, RNA in situ); 6 more
- rprml: (Pharyngula:Prim-5, RNA in situ) PMID:29636669
- tshz1 (teashirt zinc finger homeobox 1): (Hatching:Long-pec, RNA in situ) PMID:17035100; (Larval:Day 4, RNA in situ) PMID:17035100; 2 more
- dut: (Hatching:Long-pec, RNA in situ); (Pharyngula:Prim-15, RNA in situ); 2 more
- adra2c: (Adult, RNA in situ) PMID:16000146
- cadm4 (cell adhesion molecule 4): (Hatching:Long-pec, RNA in situ) PMID:18095341
- gabbr2: (Adult, RT-PCR) PMID:27453477
- htr1d: (Larval:Protruding-mouth, RNA in situ) PMID:18839395
- nip7: (Segmentation:26+ somites, RNA in situ); (Pharyngula:Prim-5, RNA in situ); 5 more
- hccsb: (Segmentation:20-25 somites, RNA in situ); (Segmentation:26+ somites, RNA in situ); 1 more
- nr2f1a: (Larval:Day 5, RNA in situ); (Pharyngula:Prim-15, RNA in situ); 2 more
- st8sia3: (Pharyngula:Prim-25, RNA in situ) PMID:18642128
- lrrtm1: (Pharyngula:High-pec, RNA in situ); (Hatching:Long-pec, RNA in situ); 1 more
- bhlhe23: (Larval:Day 5, RNA in situ); (Pharyngula:High-pec, RNA in situ); 1 more
- elfn1b: (Hatching:Long-pec, RNA in situ); (Pharyngula:High-pec, RNA in situ)
- hspa5: (Segmentation:26+ somites, RNA in situ); (Pharyngula:Prim-5, RNA in situ); 1 more
- kctd15a (potassium channel tetramerization domain containing 15a): (Pharyngula:High-pec, RNA in situ); (Pharyngula:Prim-25, RNA in situ); 5 more
- ghsra: (Adult, RNA in situ) PMID:20138234
- rxfp1: (Larval:Protruding-mouth, RNA in situ) PMID:21158758
- cyp7a1: (Hatching:Long-pec, RNA in situ); (Pharyngula:High-pec, RNA in situ)
- il1rapl1b: (Hatching:Pec-fin, RNA in situ) PMID:18657618
- dlc (deltaC): (Segmentation:20-25 somites, RNA in situ); (Pharyngula:Prim-25, RNA in situ); 3 more
- nr1d1: (Pharyngula:High-pec, RNA in situ); (Larval:Day 4, RNA in situ) PMID:10894777; 2 more
- vgll4b: (Pharyngula:Prim-25, RNA in situ) PMID:29454044; (Pharyngula:Prim-5, RNA in situ) PMID:29454044
- tob1a: (Pharyngula:Prim-25, RNA in situ); (Pharyngula:Prim-15, RNA in situ)
- wu:fb63c04: (Larval:Day 5, RNA in situ); (Larval:Protruding-mouth, RNA in situ)
- ube2ib: (Larval:Day 4, RNA in situ) PMID:17035631
- prdx3: (Segmentation:26+ somites, RNA in situ); (Pharyngula:Prim-15, RNA in situ); 5 more
- sec13: (Pharyngula:High-pec, RNA in situ); (Segmentation:26+ somites, RNA in situ); 5 more
- prdx6: (Pharyngula:Prim-5, RNA in situ); (Segmentation:26+ somites, RNA in situ); 6 more
- syn3: (Larval:Protruding-mouth, RNA in situ) PMID:25239370
- cdnf (cerebral dopamine neurotrophic factor): (Juvenile:Days 30-44, RNA in situ) PMID:32631936; (Larval:Days 7-13, RNA in situ) PMID:32631936
- mdkb: (Pharyngula:High-pec, RNA in situ); (Pharyngula:Prim-25, RNA in situ); 3 more
- bcat1: (Segmentation:20-25 somites, RNA in situ); (Pharyngula:Prim-25, RNA in situ); 5 more
- gpm6ab: (Larval:Days 21-29, RNA in situ) PMID:16289898
- aspm: (Hatching:Long-pec, RNA in situ) PMID:21620798
- riox2: (Pharyngula:Prim-15, RNA in situ); (Pharyngula:Prim-25, RNA in situ)
- bdnf: (Larval:Protruding-mouth, RNA in situ) PMID:24588510; (Larval:Protruding-mouth, RNA in situ) PMID:20943912; 3 more
- mrpl37: (Hatching:Long-pec, RNA in situ); (Pharyngula:Prim-25, RNA in situ); 2 more
- egfl6: (Pharyngula:High-pec, RNA in situ); (Hatching:Long-pec, RNA in situ)
- plxna1b: (Hatching:Pec-fin, RNA in situ) PMID:29107805; (Larval:Protruding-mouth, RNA in situ) PMID:29107805
- imp4: (Segmentation:20-25 somites, RNA in situ); (Pharyngula:High-pec, RNA in situ); 5 more
- exosc4: (Hatching:Long-pec, RNA in situ); (Segmentation:20-25 somites, RNA in situ); 5 more
- cox5aa: (Pharyngula:Prim-25, RNA in situ); (Segmentation:26+ somites, RNA in situ); 5 more
- cry2: (Larval:Day 5, RNA in situ) PMID:25601102
- hmgb1a: (Pharyngula:Prim-25, RNA in situ)
- raraa: (Hatching:Long-pec, RNA in situ) PMID:17997606
- oprd1a: (Hatching:Long-pec, RNA in situ) PMID:23226419; (Pharyngula:Prim-5, RNA in situ) PMID:23226419; 1 more
- sema6d: (Pharyngula:Prim-25, RNA in situ); (Segmentation:20-25 somites, RNA in situ); 8 more
- id4: (Adult, RNA in situ) PMID:26107416; (Hatching:Long-pec, RNA in situ); 1 more
- utp23 (UTP23 small subunit processome component): (Pharyngula:Prim-25, RNA in situ); (Pharyngula:Prim-15, RNA in situ); 5 more
- hells: (Segmentation:20-25 somites, RNA in situ); (Segmentation:26+ somites, RNA in situ); 5 more
- mdka: (Adult, RNA in situ) PMID:12743018
- irx1b: (Hatching:Long-pec, RNA in situ) PMID:16217788; (Pharyngula:Prim-5, RNA in situ) PMID:16217788
- slc1a8b: (Adult, RT-PCR) PMID:19941938
- trmt1: (Pharyngula:Prim-5, RNA in situ) PMID:23684812
- nop58 (NOP58 ribonucleoprotein homolog (yeast)): (Hatching:Long-pec, RNA in situ); (Pharyngula:Prim-25, RNA in situ); 2 more
- gfap: (Pharyngula:Prim-5, RNA in situ); (Segmentation:26+ somites, RNA in situ); 3 more
- ascl1a: (Pharyngula:Prim-5, RNA in situ) PMID:7813774; (Pharyngula:Prim-5, RNA in situ) PMID:18342959; 1 more
- rarga: (Pharyngula:Prim-25, RNA in situ); (Pharyngula:Prim-15, RNA in situ)
- hat1: (Hatching:Long-pec, RNA in situ); (Pharyngula:Prim-25, RNA in situ); 5 more
- gabarapa (GABA type A receptor-associated protein a): (Adult, RT-PCR) PMID:27453477
- cbr1l: (Segmentation:20-25 somites, RNA in situ); (Pharyngula:Prim-25, RNA in situ); 3 more
- dact3b: (Hatching:Long-pec, RNA in situ) PMID:25266145; (Pharyngula:Prim-25, RNA in situ) PMID:25266145
- nr0b1: (Pharyngula:Prim-15, RNA in situ) PMID:22483435
- ptgr1.1: (Pharyngula:Prim-25, RNA in situ); (Pharyngula:High-pec, RNA in situ); 2 more
- sema3gb: (Hatching:Long-pec, RNA in situ) PMID:17879313
- sb:cb113: (Pharyngula:Prim-25, RNA in situ); (Pharyngula:Prim-15, RNA in situ)
- apoeb: (Larval:Day 4, RNA in situ) PMID:35977943
- pdlim3b: (Pharyngula:Prim-15, RNA in situ) PMID:17045553; (Pharyngula:Prim-5, RNA in situ) PMID:17045553
- npas3: (Hatching:Long-pec, RNA in situ) PMID:23408798
- nutf2l: (Pharyngula:Prim-15, RNA in situ); (Pharyngula:Prim-25, RNA in situ); 2 more
- adarb1a: (Hatching:Long-pec, RNA in situ) PMID:24818983; (Pharyngula:Prim-25, RNA in situ) PMID:24818983
- zbtb2b: (Pharyngula:Prim-25, RNA in situ); (Pharyngula:Prim-5, RNA in situ); 3 more
- vezf1a: (Hatching:Long-pec, RNA in situ); (Pharyngula:High-pec, RNA in situ)
- snx15: (Pharyngula:Prim-25, RNA in situ); (Segmentation:20-25 somites, RNA in situ); 5 more
- hes1: (Hatching:Long-pec, RNA in situ); (Pharyngula:Prim-15, RNA in situ); 6 more
- mycn: (Pharyngula:Prim-5, RNA in situ) PMID:23684812; (Pharyngula:Prim-5, RNA in situ) PMID:17553562; 7 more
- ppp3r1b (protein phosphatase 3 (formerly 2B), regulatory s1ubunit B, alpha isoform, b): (Larval:Protruding-mouth, RNA in situ) PMID:20652955
- selenot1a (selenoprotein T, 1a): (Segmentation:26+ somites, RNA in situ); (Pharyngula:Prim-5, RNA in situ); 1 more
- ddx18: (Hatching:Long-pec, RNA in situ); (Pharyngula:Prim-25, RNA in situ); 5 more
- atic: (Pharyngula:High-pec, RNA in situ); (Segmentation:26+ somites, RNA in situ); 5 more
- limk1a: (Pharyngula:Prim-5, RNA in situ) PMID:17300993; (Larval:Day 4, RNA in situ) PMID:17300993
- gins2: (Hatching:Long-pec, RNA in situ) PMID:32548116
- gmnn: (Segmentation:26+ somites, RNA in situ); (Hatching:Long-pec, RNA in situ); 5 more
- ca8: (Adult, RNA in situ) PMID:27615194
- cdv3: (Pharyngula:High-pec, RNA in situ); (Hatching:Long-pec, RNA in situ); 5 more
- zfp36l1a: (Pharyngula:Prim-5, RNA in situ); (Pharyngula:Prim-25, RNA in situ); 3 more
- hm13: (Pharyngula:Prim-15, RNA in situ); (Pharyngula:High-pec, RNA in situ); 5 more
- ccne2: (Pharyngula:Prim-25, RNA in situ); (Pharyngula:Prim-15, RNA in situ)
- bysl: (Segmentation:26+ somites, RNA in situ); (Pharyngula:High-pec, RNA in situ); 5 more
- camk2d2: (Hatching:Long-pec, RNA in situ); (Pharyngula:High-pec, RNA in situ)
- slc6a9: (Hatching:Long-pec, RNA in situ) PMID:16014722
- ywhaqb: (Pharyngula:Prim-5, RNA in situ) PMID:17127101
- grik2: (Adult, RNA in situ) PMID:27615194
- llph: (Pharyngula:Prim-15, RNA in situ); (Pharyngula:High-pec, RNA in situ); 5 more
- amt: (Pharyngula:Prim-25, RNA in situ); (Segmentation:26+ somites, RNA in situ); 5 more
- cmss1: (Pharyngula:Prim-15, RNA in situ); (Pharyngula:Prim-5, RNA in situ); 5 more
- atp6v0cb: (Larval:Day 5, RNA in situ); (Larval:Protruding-mouth, RNA in situ)
- pcdh17: (Pharyngula:Prim-15, RNA in situ) PMID:19616130
- ddb1: (Larval:Protruding-mouth, RNA in situ) PMID:26225764
- fgfr1a: (Hatching:Long-pec, RNA in situ) PMID:23850987; (Hatching:Pec-fin, RNA in situ) PMID:23850987
- oxa1l: (Hatching:Long-pec, RNA in situ); (Pharyngula:Prim-25, RNA in situ); 2 more
- lbx1b: (Hatching:Long-pec, RNA in situ); (Pharyngula:High-pec, RNA in situ)
- casp3a: (Larval:Protruding-mouth, RNA in situ) PMID:24385488; (Larval:Protruding-mouth, RNA in situ) PMID:31492028; 5 more
- pou3f3a: (Adult, RNA in situ) PMID:9507055
- naa10: (Pharyngula:Prim-25, RNA in situ); (Pharyngula:Prim-15, RNA in situ); 5 more
- col15a1b: (Segmentation:20-25 somites, RNA in situ); (Pharyngula:Prim-5, RNA in situ); 1 more
- irx6a: (Hatching:Long-pec, RNA in situ); (Pharyngula:High-pec, RNA in situ)
- nhp2: (Pharyngula:High-pec, RNA in situ); (Pharyngula:Prim-25, RNA in situ); 2 more
- her15.1: (Larval:Protruding-mouth, RNA in situ) PMID:21688347
- syngap1b: (Hatching:Long-pec, RNA in situ) PMID:25882707
- cry3b: (Larval:Day 5, RNA in situ) PMID:25601102
- nrg1: (Pharyngula:Prim-25, RNA in situ) PMID:26001123
- tacc3: (Pharyngula:High-pec, RNA in situ); (Pharyngula:Prim-25, RNA in situ); 2 more
- nup62l: (Larval:Day 4, RNA in situ) PMID:25605329; (Larval:Protruding-mouth, RNA in situ) PMID:25605329; 1 more
- lama5: (Hatching:Long-pec, RNA in situ); (Pharyngula:High-pec, RNA in situ)
- meis1b: (Hatching:Long-pec, RNA in situ) PMID:20108322; (Hatching:Long-pec, RNA in situ) PMID:23559552; 3 more
- sox4b (SRY-box transcription factor 4b): (Pharyngula:Prim-25, RNA in situ); (Pharyngula:Prim-15, RNA in situ)
- bcl11bb: (Hatching:Long-pec, RNA in situ); (Pharyngula:High-pec, RNA in situ)
- ndufa2: (Segmentation:20-25 somites, RNA in situ); (Segmentation:26+ somites, RNA in situ); 5 more
- ndufb6: (Pharyngula:Prim-15, RNA in situ); (Pharyngula:Prim-5, RNA in situ); 5 more
- rcor1: (Hatching:Long-pec, RNA in situ) PMID:31301200
- ucn3l: (Larval:Protruding-mouth, RNA in situ) PMID:20533356; (Hatching:Long-pec, RNA in situ) PMID:20533356
- tatdn1: (Hatching:Long-pec, RNA in situ) PMID:23187801; (Pharyngula:Prim-5, RNA in situ) PMID:23187801
- gpm6bb (glycoprotein M6Bb): (Larval:Days 21-29, RNA in situ) PMID:16289898
- tsc22d1: (Pharyngula:Prim-25, RNA in situ) PMID:38850245
- pinx1: (Pharyngula:Prim-5, RNA in situ); (Hatching:Long-pec, RNA in situ); 5 more
- rrm1: (Pharyngula:Prim-15, RNA in situ); (Segmentation:20-25 somites, RNA in situ); 5 more
- fbxo7: (Adult, immunohistochemistry) PMID:23133663
- syn2a: (Larval:Protruding-mouth, RNA in situ) PMID:25239370
- mad2l1: (Pharyngula:Prim-25, RNA in situ); (Hatching:Long-pec, RNA in situ); 2 more
- glulb: (Pharyngula:Prim-5, RNA in situ)
- gars1: (Pharyngula:Prim-5, RNA in situ) PMID:34872004; (Larval:Day 4, RNA in situ) PMID:34872004; 2 more
- mgll: (Pharyngula:Prim-5, RNA in situ) PMID:27623930
- ndufs7: (Pharyngula:Prim-25, RNA in situ); (Hatching:Long-pec, RNA in situ); 2 more
- dnmt3bb.2: (Larval:Protruding-mouth, RNA in situ) PMID:24123478; (Hatching:Long-pec, RNA in situ) PMID:24123478; 1 more
- calb2b: (Hatching:Long-pec, RNA in situ) PMID:28396290; (Larval:Protruding-mouth, RNA in situ) PMID:20943912; 1 more
- slc2a10: (Hatching:Long-pec, RNA in situ) PMID:21553381
- grm8a: (Larval:Day 5, RNA in situ) PMID:23047810; (Larval:Protruding-mouth, RNA in situ) PMID:35769333; 2 more
- or30bt1: (Adult, RNA in situ) PMID:36944644; (Larval:Days 7-13, RNA in situ) PMID:36944644
- gabbr1b: (Adult, RT-PCR) PMID:27453477
- iars1: (Hatching:Long-pec, RNA in situ) PMID:34872004; (Hatching:Long-pec, RNA in situ) PMID:27426735; 2 more
- ska1: (Pharyngula:Prim-15, RNA in situ); (Pharyngula:Prim-25, RNA in situ)
- fabp3: (Pharyngula:Prim-5, RNA in situ) PMID:17480210; (Pharyngula:High-pec, RNA in situ); 4 more
- ephb4a: (Hatching:Long-pec, RNA in situ); (Pharyngula:High-pec, RNA in situ)
- smc3: (Pharyngula:Prim-5, RNA in situ) PMID:19723591
- timm13: (Hatching:Long-pec, RNA in situ); (Pharyngula:Prim-15, RNA in situ); 2 more
- or90j1: (Larval:Days 7-13, RNA in situ) PMID:36944644
- stmn2a: (Larval:Protruding-mouth, RNA in situ) PMID:19272335; (Hatching:Long-pec, RNA in situ) PMID:20621975; 3 more
- grid2ipa: (Adult, RNA in situ) PMID:27615194
- pomgnt1: (Pharyngula:Prim-15, RNA in situ) PMID:18632251
- sb:eu709: (Segmentation:20-25 somites, RNA in situ); (Pharyngula:Prim-5, RNA in situ); 1 more
- kcnn1a: (Pharyngula:Prim-5, RNA in situ) PMID:33728688; (Hatching:Long-pec, RNA in situ) PMID:33728688; 1 more
- selenot1b: (Pharyngula:Prim-5, RNA in situ); (Segmentation:20-25 somites, RNA in situ); 1 more
- roraa: (Pharyngula:High-pec, RNA in situ); (Larval:Protruding-mouth, RNA in situ); 6 more
- cebpz: (Pharyngula:Prim-5, RNA in situ) PMID:23684812
- lcp1: (Larval:Day 4, immunohistochemistry) PMID:30897512
- gabrd: (Adult, RT-PCR) PMID:27453477
- btg1: (Pharyngula:Prim-15, RNA in situ); (Pharyngula:Prim-25, RNA in situ)
- dpm3: (Pharyngula:Prim-5, RNA in situ) PMID:27291147
- pcca: (Segmentation:20-25 somites, RNA in situ); (Pharyngula:Prim-15, RNA in situ); 5 more
- znf536 (zinc finger protein 536): (Pharyngula:High-pec, RNA in situ); (Hatching:Long-pec, RNA in situ)
- bmp1a (bone morphogenetic protein 1a): (Pharyngula:Prim-5, RNA in situ) PMID:16824737
- aldh7a1: (Pharyngula:High-pec, RNA in situ); (Segmentation:26+ somites, RNA in situ); 5 more
- naa15b: (Pharyngula:Prim-15, RNA in situ); (Pharyngula:Prim-25, RNA in situ)
- ghsrb: (Adult, RNA in situ) PMID:20138234
- tfap2a: (Pharyngula:High-pec, RNA in situ); (Pharyngula:Prim-25, RNA in situ) PMID:15944192; 2 more
- wdr3: (Segmentation:20-25 somites, RNA in situ); (Segmentation:26+ somites, RNA in situ); 5 more
- atp1a1a.5: (Pharyngula:High-pec, RNA in situ); (Pharyngula:Prim-15, RNA in situ); 2 more
- otx2b: (Hatching:Long-pec, RNA in situ) PMID:17634100; (Hatching:Long-pec, RNA in situ) PMID:16818451; 4 more
- smad7: (Pharyngula:Prim-25, RNA in situ) PMID:12112463; (Pharyngula:Prim-25, RNA in situ); 4 more
- gfod1: (Pharyngula:Prim-25, RNA in situ) PMID:32197942; (Larval:Protruding-mouth, RNA in situ) PMID:32197942; 2 more
- dlst: (Pharyngula:Prim-25, RNA in situ); (Pharyngula:High-pec, RNA in situ); 5 more
- hrh3: (Larval:Days 14-20, RNA in situ) PMID:29044927; (Juvenile:Days 30-44, RNA in situ) PMID:29044927; 1 more
- prdx4 (peroxiredoxin 4): (Pharyngula:Prim-5, RNA in situ); (Segmentation:26+ somites, RNA in situ); 1 more
- gli3 (GLI family zinc finger 3): (Pharyngula:High-pec, RNA in situ) PMID:15617692
- auts2a: (Pharyngula:Prim-5, RNA in situ) PMID:28626003
- ndst2b: (Pharyngula:Prim-5, RNA in situ) PMID:25767878
- hs6st1a (heparan sulfate 6-O-sulfotransferase 1a): (Segmentation:26+ somites, RNA in situ); (Hatching:Long-pec, RNA in situ) PMID:17075883; 7 more
- ndel1a: (Larval:Protruding-mouth, RNA in situ) PMID:17482883
- pwp2h: (Pharyngula:Prim-15, RNA in situ); (Segmentation:20-25 somites, RNA in situ); 6 more
- pdlim5a: (Larval:Day 4, RNA in situ) PMID:17937393; (Pharyngula:Prim-15, RNA in situ) PMID:17937393; 2 more
- ywhaqa (tyrosine 3-monooxygenase/tryptophan 5-monooxygenase activation protein, theta polypeptide a): (Pharyngula:Prim-5, RNA in situ) PMID:17127101
- metap1: (Hatching:Long-pec, RNA in situ); (Pharyngula:High-pec, RNA in situ)
- dact2: (Larval:Day 4, RNA in situ) PMID:31983425
- phb1: (Pharyngula:Prim-5, RNA in situ); (Segmentation:26+ somites, RNA in situ); 3 more
- sox19b: (Hatching:Long-pec, RNA in situ); (Pharyngula:High-pec, RNA in situ)
- syt9a (synaptotagmin IXa): (Pharyngula:High-pec, RNA in situ); (Pharyngula:Prim-25, RNA in situ); 2 more
- slc6a1a: (Adult, RT-PCR) PMID:27453477
- chn1: (Hatching:Long-pec, RNA in situ); (Pharyngula:High-pec, RNA in situ)
- ctnnbip1: (Hatching:Long-pec, RNA in situ); (Pharyngula:Prim-15, RNA in situ); 3 more
- pink1: (Adult, immunohistochemistry) PMID:18701682
- tpm3: (Pharyngula:Prim-5, RNA in situ); (Segmentation:26+ somites, RNA in situ); 1 more
- zfhx3b: (Pharyngula:High-pec, RNA in situ); (Larval:Protruding-mouth, RNA in situ) PMID:29718741; 4 more
- dctpp1 (dCTP pyrophosphatase 1): (Pharyngula:High-pec, RNA in situ); (Pharyngula:Prim-15, RNA in situ); 2 more
- klf15: (Pharyngula:Prim-5, RNA in situ); (Pharyngula:Prim-25, RNA in situ); 3 more
- sema3e: (Pharyngula:Prim-15, RNA in situ) PMID:17879313
- ppiaa: (Hatching:Long-pec, RNA in situ)
- yars1: (Segmentation:26+ somites, RNA in situ); (Pharyngula:Prim-15, RNA in situ); 4 more
- nmd3: (Segmentation:20-25 somites, RNA in situ); (Pharyngula:Prim-5, RNA in situ); 5 more
- tfdp1b: (Pharyngula:Prim-5, RNA in situ); (Segmentation:26+ somites, RNA in situ); 1 more
- rorca: (Larval:Day 5, RNA in situ); (Pharyngula:High-pec, RNA in situ); 7 more
- oprk1: (Adult, RNA in situ) PMID:16842913
- gabra2b: (Adult, RT-PCR) PMID:27453477
- cdk2: (Pharyngula:Prim-15, RNA in situ); (Pharyngula:High-pec, RNA in situ); 2 more
- vldlr: (Larval:Protruding-mouth, RNA in situ) PMID:22364494
- spred2b: (Adult, RNA in situ) PMID:27427471; (Adult, RT-PCR) PMID:27427471
- apc (APC regulator of WNT signaling pathway): (Pharyngula:High-pec, RNA in situ); (Hatching:Long-pec, RNA in situ)
- nrp2b: (Hatching:Long-pec, RNA in situ); (Pharyngula:High-pec, RNA in situ)
- igdcc4: (Pharyngula:Prim-15, RNA in situ); (Pharyngula:Prim-25, RNA in situ)
- ssb: (Pharyngula:Prim-5, RNA in situ); (Hatching:Long-pec, RNA in situ); 3 more
- znf503: (Pharyngula:Prim-5, RNA in situ); (Pharyngula:Prim-15, RNA in situ); 5 more
- im:6912512: (Segmentation:20-25 somites, RNA in situ); (Pharyngula:Prim-5, RNA in situ); 5 more
- septin8a: (Adult, RNA in situ) PMID:28414113
- or90b2 (odorant receptor, family 90, subfamily B, member 2): (Larval:Days 7-13, RNA in situ) PMID:36944644
- celsr2: (Hatching:Long-pec, RNA in situ) PMID:35213071; (Pharyngula:Prim-15, RNA in situ) PMID:35213071; 3 more
- gabra3l: (Adult, RT-PCR) PMID:27453477
- kpnb1: (Pharyngula:Prim-25, RNA in situ)
- neurod6b: (Pharyngula:High-pec, RNA in situ); (Hatching:Long-pec, RNA in situ)
- ivns1abpb: (Pharyngula:Prim-25, RNA in situ) PMID:38850245
- mt-nd2: (Segmentation:26+ somites, RNA in situ); (Segmentation:20-25 somites, RNA in situ); 3 more
- kiss2: (Adult, immunohistochemistry) PMID:21325050
- ywhae2: (Pharyngula:Prim-5, RNA in situ) PMID:17127101
- pth1r: (Larval:Day 6, RNA in situ) PMID:41406966
- sfrp5: (Pharyngula:Prim-15, RNA in situ); (Pharyngula:High-pec, RNA in situ); 3 more
- slc12a2: (Adult, RT-PCR) PMID:27453477
- dapl1b.1: (Pharyngula:High-pec, RNA in situ); (Pharyngula:Prim-25, RNA in situ); 2 more
- pald1a: (Pharyngula:High-pec, RNA in situ); (Hatching:Long-pec, RNA in situ); 3 more

Structure: optic tectum
Multi-tissue structure that is the dorsal part of the midbrain and develops from the alar plate and is the most complex layered structure in the zebrafish brain.
Identifier: ZFA:0000445
Synonyms: dorsal midbrain; mesencephalic tectum; tectal lobe; tectum; tectum opticum
Parent terms: is a anatomical entity; is a multi-tissue structure; part of midbrain
Child terms with annotated genes: central zone of the optic tectum (1); deep white zone (6); periventricular grey zone (163); intertectal commissure (3); superficial grey and white zone (2); tectal neuropile (18)
